# IQCH-AS1

Organism: Homo sapiens
Source: Enrichr library lncHUB lncRNA Co-Expression
Set type: genes whose expression correlates most with the named gene across public RNA-seq samples
Resource: https://amp.pharm.mssm.edu/lnchub/

Genes (100):
- AAGAB (alpha and gamma adaptin binding protein)
- ABHD10 (abhydrolase domain containing 10, depalmitoylase)
- ABHD18 (abhydrolase domain containing 18)
- ACAD10 (acyl-CoA dehydrogenase family member 10)
- ACAT1 (acetyl-CoA acetyltransferase 1)
- ACSS3 (acyl-CoA synthetase short chain family member 3)
- AFG1L (AFG1 like ATPase)
- AP5M1 (adaptor related protein complex 5 subunit mu 1)
- ATP6V0A4 (ATPase H+ transporting V0 subunit a4)
- ATP6V0D2 (ATPase H+ transporting V0 subunit d2)
- ATP6V1G3 (ATPase H+ transporting V1 subunit G3)
- AUH (AU RNA binding methylglutaconyl-CoA hydratase)
- BCKDHB (branched chain keto acid dehydrogenase E1 subunit beta)
- BSND (barttin CLCNK type accessory subunit beta)
- C15orf40 (chromosome 15 open reading frame 40)
- C15orf61 (chromosome 15 open reading frame 61)
- C4orf36 (chromosome 4 open reading frame 36)
- C5orf63 (chromosome 5 open reading frame 63)
- CIAO2A (cytosolic iron-sulfur assembly component 2A)
- CLCNKB (chloride voltage-gated channel Kb)
- CLNK (cytokine dependent hematopoietic cell linker)
- CLYBL (citramalyl-CoA lyase)
- CMC1 (C-X9-C motif containing 1)
- COQ7 (coenzyme Q7, hydroxylase)
- COQ9 (coenzyme Q9)
- COX18 (cytochrome c oxidase assembly factor COX18)
- COX5A (cytochrome c oxidase subunit 5A)
- COX7B (cytochrome c oxidase subunit 7B)
- DEFB1 (defensin beta 1)
- DET1 (DET1 partner of COP1 E3 ubiquitin ligase)
- DGLUCY (D-glutamate cyclase)
- DIS3L (DIS3 like exosome 3'-5' exoribonuclease)
- DNASE1 (deoxyribonuclease 1)
- DTWD1 (DTW motif tRNA-uridine aminocarboxypropyltransferase 1)
- DUSP15 (dual specificity phosphatase 15)
- DUSP28 (dual specificity phosphatase 28)
- ECI1 (enoyl-CoA delta isomerase 1)
- FAM185A (family with sequence similarity 185 member A)
- FAM186B (family with sequence similarity 186 member B)
- FAM227B (family with sequence similarity 227 member B)
- FAN1 (FANCD2 and FANCI associated nuclease 1)
- FOXI1 (forkhead box I1)
- FTCDNL1 (formiminotransferase cyclodeaminase N-terminal like)
- HDDC3 (HD domain containing 3)
- HEMK1 (HemK methyltransferase 1, mitochondrial release factors N(5)-glutamine)
- HSD11B2 (hydroxysteroid 11-beta dehydrogenase 2)
- HYKK (hydroxylysine kinase)
- ICE2 (interactor of little elongation complex ELL subunit 2)
- KATNAL2 (katanin catalytic subunit A1 like 2)
- KLK15 (kallikrein related peptidase 15)
- LIAS (lipoic acid synthetase)
- LIN7A (lin-7 cell polarity scaffold A)
- LRIT3 (leucine rich repeat, Ig-like and transmembrane domains 3)
- MAP2K5 (mitogen-activated protein kinase kinase 5)
- MAPDA (N6-Methyl-AMP deaminase)
- MCRIP2 (MAPK regulated corepressor interacting protein 2)
- MRPL34 (mitochondrial ribosomal protein L34)
- MTERF2 (mitochondrial transcription termination factor 2)
- MTFMT (mitochondrial methionyl-tRNA formyltransferase)
- MYRFL (myelin regulatory factor like)
- NDUFAF5 (NADH:ubiquinone oxidoreductase complex assembly factor 5)
- NNT (nicotinamide nucleotide transhydrogenase)
- NUDT13 (nudix hydrolase 13)
- OGDHL (oxoglutarate dehydrogenase L)
- OXNAD1 (oxidoreductase NAD binding domain containing 1)
- OXSM (3-oxoacyl-ACP synthase, mitochondrial)
- PARP16 (poly(ADP-ribose) polymerase family member 16)
- PCBD2 (pterin-4 alpha-carbinolamine dehydratase 2)
- PGBD4 (piggyBac transposable element derived 4)
- PIGC (phosphatidylinositol glycan anchor biosynthesis class C)
- PLA2G12A (phospholipase A2 group XIIA)
- PPARGC1A (PPARG coactivator 1 alpha)
- PTGR2 (prostaglandin reductase 2)
- PVALB (parvalbumin)
- RPP14 (ribonuclease P/MRP subunit p14)
- SATL1 (spermidine/spermine N1-acetyl transferase like 1)
- SENP8 (SUMO peptidase family member, NEDD8 specific)
- SETMAR (SET and mariner transposase domain methyltransferase)
- SIRT5 (sirtuin 5)
- SLC24A1 (solute carrier family 24 member 1)
- SMIM11 (small integral membrane protein 11)
- SMIM11B
- SYNJ2BP (synaptojanin 2 binding protein)
- TEX264 (testis expressed 264, ER-phagy receptor)
- THAP9 (THAP domain containing 9)
- TMEM129 (transmembrane protein 129, E3 ubiquitin ligase)
- TMEM143 (transmembrane protein 143)
- TMEM213 (transmembrane protein 213)
- TMEM38A (transmembrane protein 38A)
- TRIM73 (tripartite motif containing 73)
- UQCC6 (ubiquinol-cytochrome c reductase complex assembly factor 6)
- USP50 (ubiquitin specific peptidase 50)
- ZDHHC23 (zDHHC palmitoyltransferase 23)
- ZNF433 (zinc finger protein 433)
- ZNF493 (zinc finger protein 493)
- ZNF564 (zinc finger protein 564)
- ZNF717 (zinc finger protein 717)
- ZNF763 (zinc finger protein 763)
- ZNF844 (zinc finger protein 844)
- ZSWIM7 (zinc finger SWIM-type containing 7)
